Organism: Danio rerio
Source: FishEnrichr library Phenotype GeneRIF
Set type: genes linked to the term through PubMed papers that mention both

Genes (13):
cdh6, foxi1, pcdh19, mmp15a, prune2, pcdh17, il6r, il6, il6st, ctcf, runx1, mmp15b, dlx3b

Gene list: anterior lateral line
